Relations of Homo sapiens TRPV6 in curated interaction databases, through Pathway Commons

TRPV6 interacts with ANXA2 (HPRD) [PMID 12660155]; CALB1 (IntAct/HPRD) [PMID 16763551]; CALM1 (BioGRID/HPRD) [PMID 11248124]; CALM2 (BioGRID/HPRD) [PMID 11248124]; CALM3 (BioGRID/HPRD) [PMID 11248124]; DCAF6 (BioGRID) [PMID 36688959]; KRT40 (BioGRID) [PMID 25416956]; KRTAP10-3 (BioGRID) [PMID 25416956]; KRTAP10-5 (BioGRID) [PMID 25416956]; KRTAP10-8 (BioGRID) [PMID 25416956]; MDFI (BioGRID/HPRD) [PMID 16189514, 25416956]; MID2 (BioGRID) [PMID 25416956]; NEDD4 (BioGRID) [PMID 20843805]; NOTCH2NLA (IntAct/BioGRID) [PMID 25416956, 31515488]; NUMB (BioGRID) [PMID 23140583]; PDE9A (BioGRID) [PMID 25416956]; PNMA1 (BioGRID) [PMID 25416956]; PRKCA (BioGRID/HPRD) [PMID 11248124]; PTPN1 (IntAct/HPRD) [PMID 15894168, 17197020]; S100A10 (BioGRID/HPRD) [PMID 12660155]; TRAF1 (BioGRID) [PMID 25416956].